FOXM1 (forkhead box M1)
Homo sapiens, ChEA3, ReMap ChIP-seq library

Content: genes near the strongest ChIP-seq peaks of the factor, merged over experiments

Putative targets (1453):
H3C2, MIR21, H2AC4, H4C2, RNU6-450P, H4C1, H3C1, H2BC3, MALAT1, H3C3, H1-1, NEAT1, H3C4, H2AC7, H2BC7, H1-2, MT-TG, MT-ND3, MT-CO3, MT-TR, MT-ND4L, H4C5, MT-ATP6, MT-ND4, MT-ATP8,
MT-TK, MT-CO2, MT-TD, MT-TS1, MT-CO1, MT-TY, MT-TC, MT-TN, MT-TA, MT-TW, MT-TH, MT-TS2, MT-TL2, MT-ND5, MT-ND2, MT-TM, MT-TQ, MT-TI, MT-ND1, MT-TL1, MT-RNR2, MT-TV, H2AC11, MT-ND6, H2BC11,
MT-TE, MT-CYB, H2BC8, H2AC8, H4C4, MT-RNR1, MT-TF, H4C9, MT-TT, MT-TP, H3C6, ZMYND8, H3C10, H2AC14, H2BC14, H2AC13, H2BC13, H4C11, MYOF, LINC01730, H2BC12, H2AC12, H4C12, H1-3, MIR5188,
WEE1, UBC, MIR3143, H4C6, H2BC15, H2AC15, LINC01775, H4C7, H3C7, KLF6, H2BC9, H2BC6, ID1, JUNB, H2BC5, MIR3193, H1-5, H3C8, H2AC16, MIR5684, MIR612, LMNB2, H1-4, H3C11, H2BC10,
H4C13, MIR6827, TMPO, RNU6-384P, GADD45B, TMPO-AS1, FAM174B, AP5S1, LINC02453, HES1, ABALON, KIF2C, CEP55, HEXIM1, BCL2L1, HM13-AS1, H2AC6, NUCKS1, H2BC4, PIM1, HEXIM2, H3C12, H2AC17, H4C8, H2BC17,
APOLD1, MIR4505, PRDX2, LINC00963, SEMA3C, RNU5D-1, CDC25B, CENPB, RNU6-927P, LINC02288, AMOTL2, CDKN1B, PHF19, MYEOV, IER2, STX10, GASAL1, DLGAP1-AS2, RN7SL215P, AURKB, ANXA2, MIR23A, PTMA, PARD6B, BORCS6,
MIR27A, RNU7-26P, IRF2BPL, MIR24-2, MAZ, LMNB1, LMNB1-DT, LINC00592, LINC02874, RNASEH2A, GPRC5A, LINC01348, MIR1244-1, KRT8, TPX2, KRT18, CXXC5-AS1, NANOS3, RNU5F-1, MIR155, H2AC20, H2BC21, PRRT2, BOLA1, H2AC21,
CXXC5, FAM53C, CDC25C, KRT7, MIR661, RPL41, ITGB6, PIM3, ZC3H10, ESYT1, ARL6IP1, TMEM107, AKIRIN2, ASXL1, DLGAP1-AS1, SPEF1, MAFK, SNORD118, PAGR1, ZBTB7B, MIR6821, MIR3619, BHLHE40-AS1, SCYL1, FOSL1,
BHLHE40, LENEP, MRPL51, SDC4, NCAPD2, KIF14, KLF9, HM13, MIR29B1, CCDC85B, RN7SL706P, FLAD1, METTL27, TMSB4X, UBALD2, PRR34, MIRLET7BHG, FIBP, WBP1, PRCC, PRR34-AS1, SLC38A2, MOGS, MIR29A, ZNF785,
SNORD83B, PA2G4, MVP, PLCD3, TRIM41, MIR4638, MIR3610, RAD21, RCCD1, HNRNPUL1, RAD21-AS1, TUBB4B, CHD2, MRPL53, RNU2-62P, SNORD83A, ARF6, H1-6, MIR3175, WFDC3, DNTTIP1, RARA, KRT7-AS, NIBAN2, INO80B-WBP1,
INO80B, MIR4258, ACBD4, MRPL24, RN7SL346P, KIF22, H4C3, RPS15A, XBP1, CKS1B, LINC01816, SHC1, VIM, RNU4-2, ZNF688, VIM-AS1, RNU4-1, LINC01629, FRMD8, CRIP1, ZSCAN16-AS1, MIR3652, HSP90B1, C11orf68, DRAP1,
CCNL1, CALM2, RAB8A, PTMS, H2AX, SPRED2, KRT86, UBE2C, MIR155HG, STAT1, CBX3, SNORD43, RHOF, KPNA2, TMEM167B, TEDC1, HNRNPA2B1, FAM110A, CASC19, RNU7-1, ANLN, LINC00899, MATCAP2, ZSCAN16, ATXN1,
TRIB1, LINC01089, ATF7IP, CTSW, LINC00973, HMMR, ID3, NUDCD2, PTPN6, SETD1B, C12orf57, LINC02004, CHASERR, SLC34A3, RECQL5, ZCCHC8, SAP30BP, SCARNA10, CRIP2, KRT80, RPL3, FBXL18, PSMD5, HSP90AB1, EHF,
STX16, STX16-NPEPL1, DDIT4, RNU6ATAC38P, RRM2, TRIM7, PRC1-AS1, PTTG1, DDIT4-AS1, SLU7, MLF2, ZKSCAN8, METTL15, RNF224, KIF18A, IER5, FBXO5, TAF13, LRATD2, TTC31, MIR135A2, KBTBD2, IGF2BP3, SNORA73B, SEMA4B,
RNU1-108P, MIR4647, CCDC142, HFE, PCAT1, RNU6-993P, SNORA73A, NEURL1B, KIF11, CKAP2, TACC3, TMEM129, BIRC5, RHOBTB3, ZFP36L1, SLC25A45, RNA5SP146, CKS2, ZBTB5, HMGB2, ENC1, MIR3153, CIMIP2A, SNHG3, HEXB,
RCC1, HMBS, SCARNA2, MDM4, BMF-AS1, CYSRT1, GPR19, CENPU, RPS8, EFEMP2, MIR3194, TAF5, TGIF2-RAB5IF, SNORD55, LINC00324, MIR4492, KDM3B, VAMP2, ESR1, RNU6-189P, TGIF2, MIR3128, DLGAP4-AS1, RNU6-752P, GPR15,
C2CD2L, ARID1A, SLC35B2, TK1, AFMID, SNORD46, ZNF217, PKM, MIR181C, SECISBP2, PCBP1-AS1, EEF1A1, SIRT4, OSER1, OSER1-DT, HMGN4, LINC00886, MIR181D, SLAMF1, SFPQ, PLK1, INTS5, HNRNPA1, PEDS1, RN7SL398P,
CBX5, VPS36, PEDS1-UBE2V1, DCLRE1C, PARP16, BAHCC1, CCNA2, RNU6-1324P, P4HB, RNU5A-1, WDR74, RNU2-2, RNF208, KIF23, UHRF1, CCN5, ARHGDIA, ARRDC5, IER3-AS1, RN7SL353P, FLOT1, LINC01711, SLC2A1-DT, IER3, SNORD38A,
RNU5B-1, SLC2A1, FOS, LINC01273, SLBP, CDKN2C, CFLAR, TXNIP, MIR6811, RAB29, CLTC, SNX5, FAF1, STPG3, MGME1, CDK19, RNU6-968P, CCDC85C, TMEM230, LUCAT1, UBE2T, PRR11, MIR4738, UNK, SKA2,
C11orf98, EEF1G, CSKMT, ANXA1, SNORA57, LGALS1, UBE2S, RDX, FZR1, GAPDH, CDK1, LNPEP, PCBD2, RN7SL356P, ISG20L2, INTS1, HP1BP3, TTF2, PRC1, MRPS10, VAMP1, MIR6747, UPK2, JUP, SACK1D,
MAD2L1BP, METTL25B, IRF2BP2, REEP4, TIFA, RNU6-710P, H3-3B, JADE1, BCL9L, MDM2, RTKN, ALPK1, GTPBP2, NEK6, MIR200CHG, CCNB1, HJURP, CIRBP, CKAP2L, MEIG1, MIR554, SMIM14, MIDEAS, MIR1204, HSPB1,
COPS7A, AHNAK, HDDC3, ANXA2R, MIR200C, SRSF2, MIR636, GRB7, CUEDC1, BMF, LAG3, MFSD11, ZNHIT2, STPG3-AS1, LINC02067, USP19, AHCY, LDLR, MLPH, MIR141, MIR301B, SNORD22, MIR3142HG, GANAB, SYS1,
MBNL1-AS1, CFL1, TUFT1, ELF3-AS1, TM7SF2, EIF1AD, MIR548C, SNORD30, ECT2, CD74, MIR4740, MIDN, BANF1, MIR4450, MIR130B, PVT1, RN7SL385P, NFKBIA, LINC01004, GPSM2, SNORD28, STK11, MIR301A, KIF18B, SNORD27,
TOP2A, SNORD26, H1-10-AS1, SNORD25, MIS18BP1, PER1, SNHG1, CSRP1, ZNF689, RNU1-52P, ZNF764, H1-10, SLC3A2, SBNO2, PYGO2, ANP32E, MIR7108, HDGF, RNU2-17P, HR, PAK4, CNIH4, SS18, HSH2D, PCNA,
DUSP6, CST6, LEKR1, DOHH, UNC45A, SNORD96A, CENPF, RNU6-157P, CDS2, RASSF3, SNORD17, TROAP, UQCC3, CCDC159, NELFB, RNU5E-4P, ACTB, CDKN2D, KMT2E, ATL2, BTG1, TMEM184A, GTF3C5, ESPL1, SYS1-DBNDD2,
HJV, SLC25A25, NAIF1, KMT2E-AS1, TXNRD1, METTL23, FOXN2, JMJD6, ASPM, RNU5E-1, LINC01132, SKIDA1, OR2B2, PSRC1, TGFBI, NEK2, PNRC2, LINC02324, MRPL49, NOL12, LINC01619, SPATA9, DYRK1A, RNVU1-34, RAB3D,
MTRF1L, FAU, RAB13, LINC02541, TMEM205, PLD1, MRPS23, USP3, SNORD95, MDS2, TANK, RNF26, POLI, NRAV, BRD8, TUT1, MLLT10, RNU4-90P, JPH2, RNA5SP323, MUS81, HSPE1, NR4A3, KMT5A, SNORA70E,
LBHD1, KIF20A, SCARNA12, NCAPH, CD44, RNU6-958P, HSPE1-MOB4, JPT1, GPR37L1, RNU6-790P, RSRC2, MAT2A, LINC02205, GABARAP, INCENP, MIR4674, NALT1, KNTC1, CLDND1, RNU7-195P, NOTCH1, TCF3, STX5, PHF23, GPR55,
BFSP2-AS1, RNU7-11P, GDF15, MIR567, RNU11, RAD23A, PPP1R12B, TBC1D19, PCBP1, ELF3, NVL, RNU6-491P, TMEM270, LINC01818, GALK1, PLEC, GSK3B, TNRC18, MIR6515, G3BP1, GSN-AS1, DPAGT1, KRI1, RNA5SP474, HNRNPR,
CALR, ITGB1-DT, DBP, RNU6-563P, CD180, ATP5F1D, CIT, TLE3, SMG9, SNHG10, C11orf91, NUSAP1, OIP5, SCARNA13, RPS10P7, PHLDA3, GLRX5, TUBB, ATOX1, ATF6, MATN4, TAGLN2, DVL2, EEIG1, KNSTRN,
GAPLINC, KCNN4, CD55, RNU6-497P, PPM1B, MIR4429, PXN-AS1, RNVU1-6, RPLP0, QARS, CDC20, NFKBIE, RNA5SP84, PXN, GTSE1, SNIP1, RN7SL688P, NUDT2, FKBP2, GTSE1-DT, MANCR, DDX47, RPS27, NUAK2, EXOSC9,
LINC01719, MCL1, QSER1, NDUFA2, PTGR3, LINC00511, MIR3655, ADAMTSL4-AS1, RPL18, LBR, ABT1, FOXK2, PHB2, SPHK2, RN7SL499P, BCL3, TAF12-DT, MIEN1, NDUFB9, EMG1, ADGRG1, TAF12, LINC02332, MYL12B, BCL6,
NFKB2, LINC01962, MDC1, C21orf58, ZNF335, TATDN1, DUSP12, ARRB1, CEP192, CELSR2, TSHZ1, TTC9C, IK, MYC, PCNT, C1QTNF5, SDF2L1, EMD, PPP1R15B, AP3D1, ALDOA, RN7SL121P, TLNRD1, RN7SKP180, RN7SL600P,
DOT1L, CDCA4, LINC01303, HNRNPUL2-BSCL2, PLEKHG2, HNRNPUL2, PIK3C2B, HSCB, CATSPERH, VPS51, BEST4, MXD3, RN7SL619P, CEP95, KPNB1, MIR3150BHG, SCARB1, DUSP5, CCDC107, CDKN3, CIRBP-AS1, RNU6-304P, JTB, CHEK2, NDST1,
RPS29, MIR6886, NDST1-AS1, ATN1, LRR1, CA14, FARSA, MIR3150B, NCOA3, RPL10, VPS11, STK17B, FLNA, ERBB3, CASC11, DNALI1, DARS2, CENPL, HCG20, CBARP, CCNF, TIMM9, MIR3142, LINC02289, TRAC,
RN7SL473P, WDR55, C1QL4, TEKTIP1, MIR4444-1, ITPRIPL1, DAZAP1, IL1A, HNRNPA3, THAP9-AS1, PPP1R14B, RN7SL108P, PRR7, KIAA0586, THAP9, SEC31A, MTMR6, ENO1, PDE6A, BORCS5, LOH12CR2, RBPJL, PTEN, UBE2H, PDXP,
ENO1-AS1, TLCD3B, MYL12A, CITED2, CAVIN3, AP4M1, TFAP4, TRAJ53, IDE, PMAIP1, CCNB2, CKAP5, SF3B3, BORA, PIF1, LRP4-AS1, KLLN, LINC02454, MZT1, TRAJ54, COG4, COL1A1, TRAJ61, TRAJ59, TRAJ58,
TRAJ57, TRAJ56, TRAJ52, CCDC83, TNC, MIR4530, DDX5, B4GALT1-AS1, TRAJ1, HARS2, MB, MCM7, VKORC1, TIPE1, LRRFIP2, POLR1E, MIR6890, TRAJ50, LINC01819, HARS1, C19orf84, ELP5, CDCA8, AMN1, TRAJ2,
TRAJ49, AIRIM, SEMA3B, RNA5SP429, ZNF367, B4GALT1, PRR7-AS1, RBM15-AS1, MOB4, MIR4514, TRAJ48, SEMA3B-AS1, ZBTB35, ZNF143, E2F2, RBM39, NFE2, TRAJ3, PLK3, FNBP1, ATR, COPZ1, MIR1208, RNU7-14P, SMS,
SACK1E, TRDV3, MIR326, F12, RBM15, MISP, RNU6-242P, PIH1D1, PLGRKT, NDC80, METTL4, TRAJ4, ZNF837, MAF1, SNORA24B, ALDH16A1, ANXA3, SLC25A25-AS1, DND1, ZFPL1, CDCA5, CTDNEP1, TPM4, RACK1, MIR6734,
ZG16, MIR561, STIL, RPS16, GCSAM, LTBR, PTP4A2, SUPT5H, SNORA70, MIR5047, UBXN1, GAS2L3, TRAJ47, S100A10, TRAJ5, C1orf54, SNHG5, CDC6, PRR14, CENPA, MIR6872, SLC35F6, ARID2, RPS14, FARSA-AS1,
RN7SL22P, MIR6751, SRSF10, ARHGEF37, TOB2, CCNG1, GGCX, TRAJ6, VAMP8, PLPPR2, LINC00316, MIR3064, TRAJ46, HSPD1, TRAJ7, CIP2A, SNHG16, TRDMT1, DZIP3, CSNK1A1, MFRP, TFF1, NEDD9, SNORD50B, NUMA1,
RNU6-103P, ZWILCH, PFN1, ZNF775, MKI67, ENO3, SNORD1C, SNORD12C, TRAJ9, TRAJ45, RNU6-1088P, ZNFX1, SRSF3, MIR106B, CHMP1B-AS1, LRTOMT, APH1A, ATF4, MIR93, MTFR2, ZFAS1, SNORD12B, ZMAT2, CHMP1B, VANGL1,
RN7SL34P, SNORD1B, MIR25, TRAJ10, SNORD12, SNORD1A, AURKA, MIR6740, SNORD18A, CSTF1, CD274, MIR4728, PRPH, BCKDK, CCDC117, ZFP36, TRAJ11, TRAJ44, ELAPOR1, SNORD16, BABAM1, DTYMK, ACTRT3, DSTYK, RNF157,
JARID2, TFAP2A-AS1, PIMREG, RNU12, BTBD10, FLT3LG, TRAJ12, ZNF384, LYST, POLDIP3, MIR6090, SNORD18B, NME1, MRPL39, SUMO2, CFAP276, LIM2, NME1-NME2, SMARCD2, JRK, GAMT, CLDN6, NT5E, PLCB3, CD22,
SNORD105, SNORD105B, P2RY11, HEY2, PPP1R37, FLNB, PPAN, PPAN-P2RY11, SNORD18C, TRAJ43, CTDSP1, TRAJ13, EPHA2, TNFRSF12A, IRF4, SV2A, RNU4-49P, MIR454, SKIL, TRIM69, RNA5SP473, GEMIN7-AS1, ANAPC11, BUB1, MIRLET7I,
LINC01465, WDFY1, ZNF497, JARID2-AS1, RHOB, CLDN9, MIR619, MIR181A1HG, GPR183, EPHB3, LINC00322, GULP1, MYNN, MIR6783, MTCL2, RN7SL30P, GADD45GIP1, TEX14, TRAJ14, ATAD5, LINC00315, TRAJ42, ADISSP, RAD51C, SMC3,
TBC1D7, LINC01855, WDR97, WDR37, ANO6, MIR3189, CLCF1, KRR1, PLAU, TFAP2A, PNPO, MIR26B, MYB, TRDC, TMEM151B, IDI1, COPS6, LBX2-AS1, MIR324, SP2-AS1, KIF20B, TRAJ41, CALM1, PARPBP, ALYREF,
NUP37, DYNLT4, DHX8, H4C15, SHARPIN, UQCRHL, CA9, VPS29, CCNG2, TRA2B, PNN, RPL13A, MIR6883, TERC, C6orf62, ELOVL1, CDCA2, PFDN5, MIR8085, PGAP2, RNFT2, LSM5, HYLS1, SNAPC5, CD79A,
NUP98, RGS5, ETV5, AVL9, DNAJC22, SPRING1, HACL1, PSCA, RNU6-118P, TYMSOS, TRAJ16, SPTSSB, SCNN1A, IFT80, SMC4, RNU7-45P, POLG2, PRSS53, RAD9B, QRICH1, TYMS, VEGFB, MTA2, SRSF1, C1QTNF6,
MIR15B, MIR16-2, ZNF608, HOXB6, HOXB3, LBX2, ACTG1, KCTD9, RPL36AL, HMG20B, RPS5, TRAJ40, CCN1, LAMC1, PBXIP1, RN7SL466P, MGAT2, PPIL1, ARHGEF1, CCR7, CFAP161, ATAD1, TM4SF1, RN7SL820P, TM4SF1-AS1,
RNU6-781P, LINC02038, TMEM235, SNHG17, PIANP, TTK, PTGES2, PPP4C, MIR4754, FAM9C, PTGES2-DT, MIR4512, REPIN1, TRAJ39, KCTD18, RNU7-143P, ING5, BTBD19, MIR4519, SBNO1, MIR8072, TRAJ38, MNT, MIR762HG, TRAJ17,
LSMEM2, IER5L, EZH2, GORASP2, ITGB1, DKK1, SAPCD2, GEM, SLC39A1, B3GAT3, PRKG1-AS1, CYC1, CDH1, LINC02099, THOC6, TRAJ37, GCN1, PSMG3-AS1, LGALS3, EIF4A2, MBD2, NDOR1, SLC25A11, SEPHS1, MARCHF10,
TMEM203, TULP3, UPP1, LINC00589, BTD, DCP2, RNU6-1273P, FOXM1, TNS3, KAT8, TRAJ36, SNORD2, PLEKHM3, ANGPTL6, HCFC1R1, DDAH1, ATP8B1, RNU2-6P, SRSF7, CREB3L4, TICRR, WDR24, GEMIN6, RNF167, TRAJ18,
HERPUD1, MIR6797, VTRNA1-1, SLX4IP, PDP1, SNORD32A, PEX13, VEZF1, EIF3G, MARK4, CATSPER1, GGA1, GEMIN7, FAM174C, SLC1A4, LY6K, BUB1B, EIF2AK3, TRAJ35, TRAJ19, HOXB5, SUPT4H1, MDFIC, UQCC6, TRDJ3,
SIT1, MKKS, SNORD111B, GPR84, TRAJ34, RN7SL734P, FOSB, COPS4, SNORA71D, TDG, PBK, RDUR, MIR1248, SNORA81, RN7SL1, SNORD33, WNK1, SNRNP200, SYVN1, RN7SL391P, HBP1, ARHGEF39, MESD, NAV2-AS2, TRAJ33,
MFSD12, C2orf69, CENPN, PPIL2, TRAJ20, RPS19BP1, RSPH9, PRR15L, DLG4, SNORA63, LAMA5, OSBPL9, BIRC2, MTHFD2, RMDN2, SNORD34, CA11, PRDM10-DT, RHNO1, S100A2, SNORA4, HS1BP3-IT1, CYGB, PRDM10, TRAJ32,
PRICKLE2-AS3, SNHG11, RN7SL126P, TRAPPC6B, RFC3, P3H4, PRIM2, MOB1A, ZFAT, SNORD35A, BTBD18, CTNND1, SELENOH, SNORA48, TRAJ21, FKBP10, LRRN4CL, NKILA, AGPAT5, BEST2, ASAP2, PUS10, RPL27A, MCPH1-AS1, HACL2,
EIF4A1, SNORA3A, RNU6-97P
